Organism: Homo sapiens
Source: Probes & Drugs

Targets (10):
- ABCB11 (ATP binding cassette subfamily B member 11): biochemical pActivity 4.96; cellular pActivity 5.3
- ABCC4 (ATP binding cassette subfamily C member 4 (PEL blood group)): cellular pActivity 5.15
- CYP3A4 (cytochrome P450 family 3 subfamily A member 4): biochemical pActivity 4.93
- CYP3A43 (cytochrome P450 family 3 subfamily A member 43): biochemical pActivity 8.62
- CYP3A5 (cytochrome P450 family 3 subfamily A member 5): biochemical pActivity 8.62
- CYP3A7 (cytochrome P450 family 3 subfamily A member 7): biochemical pActivity 8.62
- KCNH2 (potassium voltage-gated channel subfamily H member 2): biochemical pActivity 4.4
- PTGS1 (prostaglandin-endoperoxide synthase 1): biochemical pActivity 4.69
- SLCO1B1 (solute carrier organic anion transporter family member 1B1): cellular pActivity 5.46
- SLCO1B3 (solute carrier organic anion transporter family member 1B3): cellular pActivity 5.23

Compound: TELITHROMYCIN
